Organism: Homo sapiens
Source: DSigDB
Evidence: kinase inhibitor profiling, Roche panel

Targets (4):
- ABL1 (ABL proto-oncogene 1, non-receptor tyrosine kinase): Ki 12.5893 nM
- BTK (Bruton tyrosine kinase): Ki 12.5893 nM
- FYN (FYN proto-oncogene, Src family tyrosine kinase): Ki 3.98107 nM
- LCK (LCK proto-oncogene, Src family tyrosine kinase): Ki 7.94328 nM

Compound: Kinome_2811
